GO term: bone remodeling
Species: Danio rerio
Database: Gene Ontology annotations
Description: The continuous turnover of bone matrix and mineral that involves first, an increase in resorption (osteoclastic activity) and later, reactive bone formation (osteoblastic activity). The process of bone remodeling takes place in the adult skeleton at discrete foci. The process ensures the mechanical integrity of the skeleton throughout life and plays an important role in calcium homeostasis. An imbalance in the regulation of bone resorption and bone formation results in many of the metabolic bone diseases, such as osteoporosis.
Identifier: GO:0046849
Synonyms: bone remodelling
Parent terms: is a tissue remodeling
Child terms with annotated genes: ossification involved in bone remodeling (1)
Aspect: biological process
Evidence codes: IEA electronic annotation; IMP mutant phenotype; ISS sequence or structural similarity

Genes annotated directly (4):
- crocc2 (ciliary rootlet coiled-coil, rootletin family member 2): acts upstream of or within, IMP PMID:33720362
- gpr137ba (G protein-coupled receptor 137Ba): acts upstream of or within, IMP PMID:31173907
- lgr4 (leucine rich repeat containing G protein-coupled receptor 4): involved in, ISS
- spp2 (secreted phosphoprotein 2): involved in, IEA

Further genes annotated to more specific terms (1):
il11ra
